Organism: Homo sapiens
Source: Harmonizome dataset WikiPathways Pathways 2024
Set type: pathway
Association: protein-pathway associations from curated pathways
Measurement: association by literature curation

Genes (87):
- ABL1 (ABL proto-oncogene 1, non-receptor tyrosine kinase)
- ANLN (anillin, actin binding protein)
- BARD1 (BRCA1 associated RING domain 1)
- CCDC6 (coiled-coil domain containing 6)
- CCNA2 (cyclin A2)
- CCNB1 (cyclin B1)
- CCNB2 (cyclin B2)
- CCND1 (cyclin D1)
- CCND3 (cyclin D3)
- CCNE1 (cyclin E1)
- CCNE2 (cyclin E2)
- CDC25A (cell division cycle 25A)
- CDC25B (cell division cycle 25B)
- CDC45 (cell division cycle 45)
- CDC7 (cell division cycle 7)
- CDK1 (cyclin dependent kinase 1)
- CDK2 (cyclin dependent kinase 2)
- CDK4 (cyclin dependent kinase 4)
- CDK6 (cyclin dependent kinase 6)
- CDKN1A (cyclin dependent kinase inhibitor 1A)
- CDKN1B (cyclin dependent kinase inhibitor 1B)
- CDT1 (chromatin licensing and DNA replication factor 1)
- CHEK1 (checkpoint kinase 1)
- DCK (deoxycytidine kinase)
- DHFR (dihydrofolate reductase)
- DNMT1 (DNA methyltransferase 1)
- E2F1 (E2F transcription factor 1)
- E2F2 (E2F transcription factor 2)
- E2F3 (E2F transcription factor 3)
- FAF1 (Fas associated factor 1)
- FANCG (FA complementation group G)
- H2AZ1 (H2A.Z variant histone 1)
- HDAC1 (histone deacetylase 1)
- HLTF (helicase like transcription factor)
- HMGB1 (high mobility group box 1)
- HMGB2 (high mobility group box 2)
- KIF4A (kinesin family member 4A)
- MAPK13 (mitogen-activated protein kinase 13)
- MCM3 (minichromosome maintenance complex component 3)
- MCM4 (minichromosome maintenance complex component 4)
- MCM6 (minichromosome maintenance complex component 6)
- MCM7 (minichromosome maintenance complex component 7)
- MDM2 (MDM2 proto-oncogene)
- MSH6 (mutS homolog 6)
- MYC (MYC proto-oncogene, bHLH transcription factor)
- NPAT (nuclear protein, coactivator of histone transcription)
- ORC1 (origin recognition complex subunit 1)
- PCNA (proliferating cell nuclear antigen)
- PLK4 (polo like kinase 4)
- POLA1 (DNA polymerase alpha 1, catalytic subunit)
- POLD3 (DNA polymerase delta 3, accessory subunit)
- POLE (DNA polymerase epsilon, catalytic subunit)
- POLE2 (DNA polymerase epsilon 2, accessory subunit)
- PRIM1 (DNA primase subunit 1)
- PRKDC (protein kinase, DNA-activated, catalytic subunit)
- PRMT2 (protein arginine methyltransferase 2)
- RABIF (RAB interacting factor)
- RAF1 (Raf-1 proto-oncogene, serine/threonine kinase)
- RB1 (RB transcriptional corepressor 1)
- RBBP4 (RB binding protein 4, chromatin remodeling factor)
- RBBP7 (RB binding protein 7, chromatin remodeling factor)
- RBP1 (retinol binding protein 1)
- RFC3 (replication factor C subunit 3)
- RFC4 (replication factor C subunit 4)
- RFC5 (replication factor C subunit 5)
- RPA1 (replication protein A1)
- RPA2 (replication protein A2)
- RPA3 (replication protein A3)
- RRM1 (ribonucleotide reductase catalytic subunit M1)
- RRM2 (ribonucleotide reductase regulatory subunit M2)
- SAP30 (Sin3A associated protein 30)
- SIN3A (SIN3 transcription regulator family member A)
- SKP2 (S-phase kinase associated protein 2)
- SMARCA2 (SWI/SNF related BAF chromatin remodeling complex subunit ATPase 2)
- SMC1A (structural maintenance of chromosomes 1A)
- SMC2 (structural maintenance of chromosomes 2)
- SMC3 (structural maintenance of chromosomes 3)
- STMN1 (stathmin 1)
- SUV39H1 (SUV39H1 histone lysine methyltransferase)
- TFDP1 (transcription factor Dp-1)
- TFDP2 (transcription factor Dp-2)
- TOP2A (DNA topoisomerase II alpha)
- TP53 (tumor protein p53)
- TTK (TTK protein kinase)
- TYMS (thymidylate synthetase)
- WEE1 (WEE1 G2 checkpoint kinase)
- ZNF655 (zinc finger protein 655)

Gene list: Retinoblastoma gene in cancer
Link: https://www.wikipathways.org/pathways/WP2446.html
